# SC-28595 (POU4F1)

Organism: Homo sapiens
Source: Harmonizome dataset NURSA Protein Complexes
Set type: protein complex
Association: protein-protein complex associations by identification of protein in complex recovered using IP-MS
Measurement: protein complex by immuno-precipitation followed by mass spectrometry

Genes (67):
ACTB, ANKFY1, CCAR2, CIT, CNTROB, DCD, DPYSL2, DSG1, DSP, EPRS1, EXOSC10, FLII, FLNA, GAPVD1, GATAD2A, GATAD2B, GTF3C2, HNRNPM, HNRNPU, HSPA1A, HSPA1L, HSPA5, HSPA8, HSPB1, HSPD1,
IRF2BP2, LMNA, LRRFIP1, LZTS3, MEF2D, MID1, MNT, MTA2, MYH11, NUCLEOLIN, NUMA1, OR2T35, PANK4, PCBP1, POLH, PPFIA1, PRDX3, PRKAR1A, QRICH1, RAB37, RACGAP1, RARS1, RIF1, RPL19, RPRD2,
RPS14, RUVBL1, RUVBL2, SMARCC2, SNW1, SP1, TARDBP, TJAP1, TPR, TRIM21, TUBA1C, TUBB, UBQLN1, UCKL1, YAP1, ZMYND8, ZNF687
